Gene list: PMC8237389-mmc2.xlsx-DEGs Up In uF-DEGs Over-Expressed In Microfluidics At D21 Of Differentiation From hiPSCs
Species: Homo sapiens
Database: Enrichr library Rummagene signatures
Study: PMC8237389
Set type: gene sets mined from supplementary tables of open-access papers
Resource: https://rummagene.com/

Labelled up (111):
MCOLN2 SLPI VEGFA PGC MT2A SLC15A2 CYP51A1 CNNM1 PF4V1 PARD6B IL18BP SUSD4 TGFBR3 CDC25B LSS MRPS6 HSBP1L1 HBG2 SYT10 PIM3 ELP1 AKR1C2 PROK1 NADK2 SLN
NDRG2 AKR1C4 UGT3A1 CYP1A1 HSD3B1 HSD17B11 RAB42 TRIB3 DUSP5 ENPP1 HCAR2 NEU4 MT1X MMD HGD TSC22D3 CTH DUOX2 SAA2 HSD3B2 ATF4 INMT TRIM63 SELENOP TMEM97
ASNS MVD SPP1 CA8 DDIT4 KCNJ13 EDNRB NEDD4 AKR1C1 SLC2A1 ACTC1 SLC7A11 PDE5A ALDH1A1 SLC38A2 SPIN4 MYH15 SC5D KCNK12 FIBIN CRYAB ELOVL5 NUPR1 TP53INP1 P3H2
MYLIP SLC1A3 CALB2 HBZ LURAP1L SERPINB9 NQO1 PLCXD3 NFKBIA RAB17 SLC7A2 UGT3A2 LIPA PF4 SSTR2 RETREG1 FOS HBG1 SAA1 FGF2 AKR1C3 SLC7A4 ARG2 GPER1 PTN
PRRG4 SLC5A12 DDX3X ENPP2 INSIG1 CYGB BCL6 MGAT4A HBE1 HCAR3 CAB39L
